Set: TG(22:1(13Z)/22:0/20:3n6)
Species: Homo sapiens
Database: Harmonizome dataset HMDB Metabolites of Enzymes
Link: http://www.hmdb.ca/metabolites/HMDB51498
Set type: metabolite
Association: protein-metabolite associations by manual literature curation
Measurement: association by literature curation

Genes (34):
- APOA1 (apolipoprotein A1)
- APOA4 (apolipoprotein A4)
- APOA5 (apolipoprotein A5)
- APOB (apolipoprotein B)
- APOC3 (apolipoprotein C3)
- APOE (apolipoprotein E)
- CD36 (CD36 molecule (CD36 blood group))
- CEL (carboxyl ester lipase)
- CES1 (carboxylesterase 1)
- CETP (cholesteryl ester transfer protein)
- CPT1A (carnitine palmitoyltransferase 1A)
- CPT1B (carnitine palmitoyltransferase 1B)
- CPT2 (carnitine palmitoyltransferase 2)
- DGAT1 (diacylglycerol O-acyltransferase 1)
- DGAT2 (diacylglycerol O-acyltransferase 2)
- LIPA (lipase A, lysosomal acid type)
- LIPC (lipase C, hepatic type)
- LIPE (lipase E, hormone sensitive type)
- LIPF (lipase F, gastric type)
- LIPG (lipase G, endothelial type)
- LPL (lipoprotein lipase)
- MGLL (monoglyceride lipase)
- MOGAT1 (monoacylglycerol O-acyltransferase 1)
- MOGAT2 (monoacylglycerol O-acyltransferase 2)
- MOGAT3 (monoacylglycerol O-acyltransferase 3)
- MTTP (microsomal triglyceride transfer protein)
- P4HB (prolyl 4-hydroxylase subunit beta)
- PLB1 (phospholipase B1)
- PNLIP (pancreatic lipase)
- PNLIPRP1 (pancreatic lipase related protein 1)
- PNLIPRP2 (pancreatic lipase related protein 2 (gene/pseudogene))
- PNPLA3 (patatin like domain 3, 1-acylglycerol-3-phosphate O-acyltransferase)
- PNPLA4 (patatin like domain 4, phospholipase and triacylglycerol lipase)
- SLC27A1 (solute carrier family 27 member 1)
